Phenotype: abnormal pontine nuclei morphology
Species: Mus musculus
Database: Mouse Genome Informatics, Mammalian Phenotype annotations of single-gene genotypes
Description: any structural anomaly of nuclei in the basal pons, intermingled among the descending axons from the cortex, that receive neocortcial input and give rise to many axons that cross the midline to enter the contralateral cerebellum
Identifier: MP:0020560
Synonyms: abnormal griseum pontis morphology; abnormal nuclei brachii pontis morphology; abnormal nuclei pontis morphology; abnormal nucleus pontis morphology; abnormal pontine gray matter morphology; abnormal pontine gray morphology
Parent terms: is a abnormal pons morphology
Child terms with annotated genes: abnormal pontine nuclei size (1)

Genes whose perturbation gives this phenotype (6):
- Adgrg1 (adhesion G protein-coupled receptor G1): Adgrg1<tm1Lex>/Adgrg1<tm1Lex> PMID:19515912
- Dcc (DCC netrin 1 receptor): Dcc<tm1Wbg>/Dcc<tm1Wbg> PMID:9126737; Dcc<kanga>/Dcc<kanga> PMID:12451134
- Kif2a (kinesin family member 2A): Kif2a<tm1Noh>/Kif2a<tm1Noh> PMID:12887924
- Ntn1 (netrin 1): Ntn1<Gt(ST629)Byg>/Ntn1<Gt(ST629)Byg> PMID:8978605
- Tor1a (torsin family 1, member A (torsin A)): Tor1a<tm1Yql>/Tor1a<+> PMID:16242683
- Usp14 (ubiquitin specific peptidase 14): Usp14<ax-J>/Usp14<ax-J> PMID:5855800

Further genes annotated to more specific terms (1):
- Efcab3 (EF-hand calcium binding domain 3)
